Organism: Rattus norvegicus
Source: Gene Ontology annotations
Aspect: biological process
Evidence codes: IEA electronic annotation; ISO sequence orthology; ISS sequence or structural similarity

Genes annotated directly (3):
- Cul3 (cullin 3): involved in, ISS; IEA; ISO
- Klhl18 (kelch-like family member 18): involved in, ISO
- Tmod3 (tropomodulin 3): acts upstream of or within, ISO

Further genes annotated to more specific terms (100):
Neurog1, Egfr, Plcb1, Pbx1, Mblac1, Mtbp, Mad1l1, Brd4, Kmt2e, Anapc5, Ccnb1, Ddr2, Camk2d, Akt1, Rrm1, Mir222, Anapc7, Mir208a, Ccnd2, Sin3a, Crebbp, Stox1, Cpsf3, Ankrd17, Kcna5,
Rptor, Apex1, Mir221, Ddx3x, Rab11a, Cul4a, Plk1, Tgfb1, Aif1, Rdx, Cpap, Rb1, Npb, Prap1, Mepce, Anp32b, Larp7, Nsmce2, Tfdp1, Cdk4, Mir214, Mad2l1bp, Adamts1, Birc5, Tert,
Rrm2b, Rcc2, Rpl17, Anapc11, Ccnd3, Mta3, Dtl, Rad51b, Mir295-1, Wnt10b, Sass6, Lsm10, Adam17, Ska1, Cenpe, Rgcc, Pim1, Rrm2, Hspa2, App, Fbxo5, Cdc20, Ska3, Ube2e2, Ube2c,
Smarcd3, Stil, Rgccl1, Rad51c, Cdc7, Plrg1, Ccnd1, Mir29a, Ccne2, Fgf10, Lsm11, Vps4b, Cdk1, Ccne1, Anxa1, Mir124-1, Cyp1a1, Mir124-2, Mdm2, Cul4b, Eif4g1, Cdc25a, Mir295-2, Cdc25b, Mir124-3

GO term: positive regulation of mitotic cell cycle phase transition
Any process that activates or increases the frequency, rate or extent of mitotic cell cycle phase transition.
Identifier: GO:1901992
Synonyms: up regulation of mitotic cell cycle phase transition; up-regulation of mitotic cell cycle phase transition; upregulation of mitotic cell cycle phase transition
Parent terms: is a positive regulation of mitotic cell cycle; is a positive regulation of cell cycle phase transition; is a regulation of mitotic cell cycle phase transition
Regulates: positively regulates mitotic cell cycle phase transition
Child terms with annotated genes: positive regulation of G2/M transition of mitotic cell cycle (27); positive regulation of exit from mitosis (7); positive regulation of mitotic metaphase/anaphase transition (16); positive regulation of G1/S transition of mitotic cell cycle (56)
